Organism: Homo sapiens
Source: Harmonizome dataset GO Biological Process Annotations 2015
Set type: biological process

Genes (7):
- SEMA3A (semaphorin 3A)
- NSMF (NMDA receptor synaptonuclear signaling and neuronal migration factor)
- RELN (reelin)
- PAX6 (paired box 6)
- SRGAP2C (SLIT-ROBO Rho GTPase activating protein 2C)
- DAB2IP (DAB2 interacting protein)
- RAPGEF2 (Rap guanine nucleotide exchange factor 2)

Gene list: positive regulation of neuron migration
Any process that activates or increases the frequency, rate or extent of neuron migration. (Gene Ontology, GO_2001224)
Link: http://amigo.geneontology.org/amigo/term/GO:2001224
